# MARCH3

Organism: Homo sapiens
Source: Harmonizome dataset Pathway Commons Protein-Protein Interactions
Set type: interacting protein
Association: protein-protein associations from low-throughput or high-throughput protein-protein interaction data
Measurement: association by data aggregation

membrane-associated ring finger (C3HC4) 3, E3 ubiquitin protein ligase. This gene encodes a member of the membrane-associated RING-CH (MARCH) family. The encoded protein is an E3 ubiquitin-protein ligase that may be involved in regulation of the endosomal transport pathway. [provided by RefSeq, Mar 2013] (NCBI Entrez Gene Database, 115123)

Genes (8):
APP, UBE2D2, UBE2D3, UBE2D4, UBE2E1, UBE2E2, UBE2K, UBE2W

Link: http://www.ncbi.nlm.nih.gov/gene/115123
